Pathway: ornithine de novo  biosynthesis
Species: Homo sapiens
Database: HumanCyc, ConsensusPathDB

Genes (5):
- GLUD1 (glutamate dehydrogenase 1)
- ALDH18A1 (aldehyde dehydrogenase 18 family member A1)
- OAT (ornithine aminotransferase)
- GLUD1P5 (glutamate dehydrogenase 1 pseudogene 5)
- GLUD2 (glutamate dehydrogenase 2)
